Organism: Caenorhabditis elegans
Source: WormBase phenotype annotations

Genes whose perturbation gives this phenotype (437):
- aars-2: (RNAi) WBPaper00038381
- abcf-1: (RNAi) WBPaper00038381
- acs-1: (RNAi) WBPaper00038381
- act-5: (RNAi) WBPaper00038381
- adr-1: (RNAi) WBPaper00038381
- air-1: (RNAi) WBPaper00038381
- algn-11: (RNAi) WBPaper00045573
- algn-2: (RNAi) WBPaper00038381; (RNAi) WBPaper00045573
- ani-2 (Anillin-like protein 2): (RNAi) WBPaper00038381
- apb-1 (AP complex subunit beta): (RNAi) WBPaper00038381
- apc-1: (RNAi) WBPaper00038381
- arf-1: (RNAi) WBPaper00038381
- arf-5: (RNAi) WBPaper00038381
- arp-11: (RNAi) WBPaper00038381
- atad-3: (RNAi) WBPaper00038381
- atln-1: (RNAi) WBPaper00038381
- atp-2: (RNAi) WBPaper00038381
- atp-3: (RNAi) WBPaper00038381
- atx-2: (RNAi) WBPaper00038381
- B0041.9: (RNAi) WBPaper00038381
- B0250.19: (RNAi) WBPaper00038381
- B0412.6: (RNAi) WBPaper00038381
- B0412.7: (RNAi) WBPaper00038381
- bcas-2: (RNAi) WBPaper00038381
- bud-13: (RNAi) WBPaper00038381
- byn-1: (RNAi) WBPaper00038381
- C02F5.12: (RNAi) WBPaper00038381
- C03H5.10: (RNAi) WBPaper00038381
- C05C8.7: (RNAi) WBPaper00038381
- C14C11.4: (RNAi) WBPaper00038381
- C16A3.11: (RNAi) WBPaper00038381
- C36A4.4: (RNAi) WBPaper00038381
- C37C3.2: (RNAi) WBPaper00038381
- C47G2.3: (RNAi) WBPaper00038381
- C49A9.9: (RNAi) WBPaper00038381
- cap-1: (RNAi) WBPaper00038381
- cars-1: (RNAi) WBPaper00038381
- cbd-1: (RNAi) WBPaper00038381
- cbp-1: (RNAi) WBPaper00038381
- ccm-3 (Programmed cell death protein 10 homolog): (RNAi) WBPaper00038381
- cct-1: (RNAi) WBPaper00038381
- cct-2: (RNAi) WBPaper00038381
- cct-4: (RNAi) WBPaper00038381
- cct-5: (RNAi) WBPaper00038381
- cct-6: (RNAi) WBPaper00038381
- cct-7: (RNAi) WBPaper00038381
- cct-8: (RNAi) WBPaper00038381
- cdc-25.1: (RNAi) WBPaper00038381
- cdc-26: (RNAi) WBPaper00038381
- cdk-1: (RNAi) WBPaper00038381
- cgh-1: (RNAi) WBPaper00038381
- chc-1: (RNAi) WBPaper00038381
- chs-1: (RNAi) WBPaper00038381
- clec-208: (RNAi) WBPaper00038381
- cmd-1: (RNAi) WBPaper00038381
- cogc-2: (RNAi) WBPaper00038381
- cogc-4: (RNAi) WBPaper00038381
- col-131 (Col_cuticle_N domain-containing protein): (RNAi) WBPaper00038381
- copa-1: (RNAi) WBPaper00038381
- copb-1: (RNAi) WBPaper00038381
- copb-2: (RNAi) WBPaper00038381
- copg-1: (RNAi) WBPaper00038381
- copz-1 (putative coatomer subunit zeta): (RNAi) WBPaper00038381
- cpsf-1: (RNAi) WBPaper00038381
- csn-2: (RNAi) WBPaper00038381
- csn-6: (RNAi) WBPaper00038381
- ctps-1: (RNAi) WBPaper00038381
- cyb-3: (RNAi) WBPaper00038381
- cyk-4: (RNAi) WBPaper00038381
- cyk-7: (RNAi) WBPaper00038381
- czw-1: (RNAi) WBPaper00038381
- D1007.20 (ncRNA): (RNAi) WBPaper00038381
- D2005.1: (RNAi) WBPaper00038381
- dad-1: (RNAi) WBPaper00038381
- daf-9 (3-ketosteroid oxygenase;Cytochrome P450): (allele) WBPaper00045724
- dars-1: (RNAi) WBPaper00038381
- dgtr-1 (Acyltransferase): (RNAi) WBPaper00038381
- dhc-1: (RNAi) WBPaper00038381
- dhc-3: (RNAi) WBPaper00038381
- dlc-1: (RNAi) WBPaper00038381
- dut-1: (RNAi) WBPaper00038381
- dyn-1: (RNAi) WBPaper00038381
- E02H9.3: (RNAi) WBPaper00038381
- E03H4.8: (RNAi) WBPaper00038381
- eef-1A.1: (RNAi) WBPaper00038381
- eef-1G: (RNAi) WBPaper00038381
- eef-2: (RNAi) WBPaper00038381
- efr-3: (RNAi) WBPaper00038381
- eftu-2: (RNAi) WBPaper00038381
- egg-3: (RNAi) WBPaper00038381
- egg-6: (RNAi) WBPaper00038381
- egl-45: (RNAi) WBPaper00038381
- eif-1: (RNAi) WBPaper00038381
- eif-2Bdelta: (RNAi) WBPaper00038381
- eif-2beta: (RNAi) WBPaper00038381
- eif-2gamma: (RNAi) WBPaper00038381
- eif-3.B: (RNAi) WBPaper00038381
- eif-3.C: (RNAi) WBPaper00038381
- eif-3.D: (RNAi) WBPaper00038381
- eif-3.E: (RNAi) WBPaper00038381
- eif-3.I: (RNAi) WBPaper00038381
- epi-1: (RNAi) WBPaper00038381
- erfa-1: (RNAi) WBPaper00038381
- erfa-3: (RNAi) WBPaper00038381
- etc-1: (RNAi) WBPaper00038381
- exos-9 (Exosome complex component RRP45): (RNAi) WBPaper00038381
- F01G10.9: (RNAi) WBPaper00038381
- F21D12.2: (RNAi) WBPaper00038381
- F21D5.7: (RNAi) WBPaper00038381
- F22G12.3: (RNAi) WBPaper00038381
- F26C11.3: (RNAi) WBPaper00038381
- F28C6.11: (RNAi) WBPaper00038381
- F28D1.13: (RNAi) WBPaper00038381
- F29G6.1: (RNAi) WBPaper00038381
- F32D8.13: (RNAi) WBPaper00038381
- F32D8.5: (RNAi) WBPaper00038381
- F35C5.3: (RNAi) WBPaper00038381
- F37C12.14: (RNAi) WBPaper00038381
- F38A1.8: (RNAi) WBPaper00038381
- F45G2.8: (RNAi) WBPaper00038381
- F49C12.12: (RNAi) WBPaper00038381
- F54E7.11: (RNAi) WBPaper00038381
- fars-1: (RNAi) WBPaper00038381
- fasn-1: (RNAi) WBPaper00038381
- fdps-1: (RNAi) WBPaper00038381
- fem-3: (RNAi) WBPaper00038381
- fib-1: (RNAi) WBPaper00038381
- gars-1: (RNAi) WBPaper00038381
- gbf-1: (RNAi) WBPaper00038381
- gck-1: (RNAi) WBPaper00038381
- gfat-1: (RNAi) WBPaper00038381
- ggtb-1: (RNAi) WBPaper00038381
- gld-1: (RNAi) WBPaper00038381
- gld-2: (RNAi) WBPaper00038381
- glp-4: (RNAi) WBPaper00038381
- H06I04.8: (RNAi) WBPaper00038381
- H06I04.9: (RNAi) WBPaper00038381
- hel-1: (RNAi) WBPaper00038381
- his-47: (RNAi) WBPaper00038381
- his-57: (RNAi) WBPaper00038381
- his-61 (Histone H2A): (RNAi) WBPaper00038381
- his-65: (RNAi) WBPaper00038381
- his-68 (Histone H2A): (RNAi) WBPaper00038381
- hmg-3 (FACT complex subunit ssrp1-B): (RNAi) WBPaper00038381
- hmgr-1: (RNAi) WBPaper00038381
- hrpr-1: (RNAi) WBPaper00038381
- hsp-1: (RNAi) WBPaper00038381
- hsp-4: (RNAi) WBPaper00038381
- hsp-90: (RNAi) WBPaper00038381
- iff-1: (RNAi) WBPaper00038381
- ifg-1: (RNAi) WBPaper00038381
- ima-3: (RNAi) WBPaper00038381
- imb-3: (RNAi) WBPaper00038381
- ins-17: (RNAi) WBPaper00038381
- ints-4: (RNAi) WBPaper00038381
- inx-14: (RNAi) WBPaper00038381
- inx-8: (RNAi) WBPaper00038381
- inx-9: (RNAi) WBPaper00038381
- ipgm-1 (2,3-bisphosphoglycerate-independent phosphoglycerate mutase): (RNAi) WBPaper00038381
- itr-1: (RNAi) WBPaper00038381
- K07C5.12: (RNAi) WBPaper00038381
- K11H12.12: (RNAi) WBPaper00038381
- K11H12.13: (RNAi) WBPaper00038381
- kars-1: (RNAi) WBPaper00038381
- kin-18: (RNAi) WBPaper00038381
- kin-19: (RNAi) WBPaper00038381
- lam-1: (RNAi) WBPaper00038381
- lam-2: (RNAi) WBPaper00038381
- lars-1 (Leucine--tRNA ligase): (RNAi) WBPaper00038381
- let-60: (RNAi) WBPaper00038381
- let-607: (RNAi) WBPaper00038381
- let-70: (RNAi) WBPaper00038381
- let-711: (RNAi) WBPaper00038381
- let-765: (RNAi) WBPaper00038381
- let-767: (RNAi) WBPaper00038381
- lin-3: (RNAi) WBPaper00038381
- lin-41: (RNAi) WBPaper00038381
- lin-45: (RNAi) WBPaper00038381
- lmn-1: (RNAi) WBPaper00038381
- lpd-2: (RNAi) WBPaper00038381
- lpd-7: (RNAi) WBPaper00038381
- lpin-1: (RNAi) WBPaper00038381
- lsm-5: (RNAi) WBPaper00038381
- mcm-6: (RNAi) WBPaper00038381
- mdt-18: (RNAi) WBPaper00038381
- mog-5: (RNAi) WBPaper00038381
- mog-7: (RNAi) WBPaper00038381
- mrpl-47: (RNAi) WBPaper00038381
- mrps-10: (RNAi) WBPaper00038381
- mup-2: (RNAi) WBPaper00038381
- mup-4: (RNAi) WBPaper00038381
- nars-1: (RNAi) WBPaper00038381
- ned-8: (RNAi) WBPaper00038381
- nhr-112: (RNAi) WBPaper00038381
- nhr-23: (RNAi) WBPaper00038381
- nkb-1: (RNAi) WBPaper00038381
- nmt-1: (RNAi) WBPaper00038381
- noah-2: (RNAi) WBPaper00038381
- noca-1: (RNAi) WBPaper00038381
- nol-56: (RNAi) WBPaper00038381
- npp-10: (RNAi) WBPaper00038381
- npp-7: (RNAi) WBPaper00038381
- nsf-1: (RNAi) WBPaper00038381
- nspb-1: (RNAi) WBPaper00038381
- nspb-2: (RNAi) WBPaper00038381
- nspb-3: (RNAi) WBPaper00038381
- nspb-4: (RNAi) WBPaper00038381
- nspb-5: (RNAi) WBPaper00038381
- nud-1: (RNAi) WBPaper00038381
- oma-1: (RNAi) WBPaper00038381
- oops-1: (RNAi) WBPaper00038381
- orai-1: (RNAi) WBPaper00038381
- ostb-1: (RNAi) WBPaper00038381; (RNAi) WBPaper00045573
- ostd-1: (RNAi) WBPaper00038381
- paa-1: (RNAi) WBPaper00038381
- pab-1: (RNAi) WBPaper00038381
- pap-1: (RNAi) WBPaper00038381
- pars-1: (RNAi) WBPaper00038381
- pas-3: (RNAi) WBPaper00038381
- pas-4: (RNAi) WBPaper00038381
- pas-5: (RNAi) WBPaper00038381
- pas-6: (RNAi) WBPaper00038381
- pat-10: (RNAi) WBPaper00038381
- pat-3: (RNAi) WBPaper00038381
- pat-4: (RNAi) WBPaper00038381
- pbs-1: (RNAi) WBPaper00038381
- pbs-2: (RNAi) WBPaper00038381
- pbs-5: (RNAi) WBPaper00038381
- pbs-6: (RNAi) WBPaper00038381
- pcf-11: (RNAi) WBPaper00038381
- pcn-1: (RNAi) WBPaper00038381
- perm-1: (RNAi) WBPaper00038381
- perm-2: (RNAi) WBPaper00038381
- perm-3: (RNAi) WBPaper00038381
- pigb-1 (Mannosyltransferase): (RNAi) WBPaper00038381
- pitp-1: (RNAi) WBPaper00038381
- plc-1: (RNAi) WBPaper00038381
- plc-3: (RNAi) WBPaper00038381
- plrg-1: (RNAi) WBPaper00038381
- pop-1: (RNAi) WBPaper00038381
- ppk-1: (RNAi) WBPaper00038381
- prp-19: (RNAi) WBPaper00038381
- prp-38: (RNAi) WBPaper00038381
- prp-4: (RNAi) WBPaper00038381
- prp-8: (RNAi) WBPaper00038381
- ptc-1: (RNAi) WBPaper00038381
- R09E10.6: (RNAi) WBPaper00038381
- R151.11: (RNAi) WBPaper00038381
- R151.12: (RNAi) WBPaper00038381
- R151.13: (RNAi) WBPaper00038381
- R186.3: (RNAi) WBPaper00038381
- R186.8: (RNAi) WBPaper00038381
- rab-1: (RNAi) WBPaper00038381
- rab-11.1: (RNAi) WBPaper00038381
- rab-5: (RNAi) WBPaper00038381
- rab-6.2: (RNAi) WBPaper00038381
- ral-1: (RNAi) WBPaper00038381
- ran-1: (RNAi) WBPaper00038381
- ran-2: (RNAi) WBPaper00038381
- rars-1: (RNAi) WBPaper00038381
- rbx-1: (RNAi) WBPaper00038381
- rei-2: (RNAi) WBPaper00038381
- rga-3: (RNAi) WBPaper00038381
- ribo-1: (RNAi) WBPaper00038381
- rig-6: (RNAi) WBPaper00038381
- rike-1: (RNAi) WBPaper00038381
- rme-2: (RNAi) WBPaper00038381
- rme-8: (RNAi) WBPaper00038381
- rnr-1: (RNAi) WBPaper00038381
- rnr-2: (RNAi) WBPaper00038381
- rpb-11: (RNAi) WBPaper00038381
- rpb-2: (RNAi) WBPaper00038381
- rpc-2: (RNAi) WBPaper00038381
- rpc-25: (RNAi) WBPaper00038381
- rpl-10a: (RNAi) WBPaper00038381
- rpl-10L: (RNAi) WBPaper00038381
- rpl-11.1: (RNAi) WBPaper00038381
- rpl-12: (RNAi) WBPaper00038381
- rpl-13: (RNAi) WBPaper00038381
- rpl-14: (RNAi) WBPaper00038381
- rpl-15: (RNAi) WBPaper00038381
- rpl-17: (RNAi) WBPaper00038381
- rpl-18: (RNAi) WBPaper00038381
- rpl-18A: (RNAi) WBPaper00038381
- rpl-19 (Large ribosomal subunit protein eL19): (RNAi) WBPaper00038381
- rpl-21: (RNAi) WBPaper00038381
- rpl-22: (RNAi) WBPaper00038381
- rpl-23: (RNAi) WBPaper00038381
- rpl-23A.2: (RNAi) WBPaper00038381
- rpl-26: (RNAi) WBPaper00038381
- rpl-3: (RNAi) WBPaper00038381
- rpl-30: (RNAi) WBPaper00038381
- rpl-31: (RNAi) WBPaper00038381
- rpl-35: (RNAi) WBPaper00038381
- rpl-36: (RNAi) WBPaper00038381
- rpl-36A: (RNAi) WBPaper00038381
- rpl-39: (RNAi) WBPaper00038381
- rpl-4: (RNAi) WBPaper00038381
- rpl-5: (RNAi) WBPaper00038381
- rpl-6: (RNAi) WBPaper00038381
- rpl-7: (RNAi) WBPaper00038381
- rpl-7A: (RNAi) WBPaper00038381
- rpl-8: (RNAi) WBPaper00038381
- rpl-9: (RNAi) WBPaper00038381
- rplp-0: (RNAi) WBPaper00038381
- rpn-1 (26S proteasome non-ATPase regulatory subunit 2): (RNAi) WBPaper00038381
- rpn-2: (RNAi) WBPaper00038381
- rpn-3: (RNAi) WBPaper00038381
- rpn-6.1: (RNAi) WBPaper00038381
- rpn-7: (RNAi) WBPaper00038381
- rps-10: (RNAi) WBPaper00038381
- rps-11: (RNAi) WBPaper00038381
- rps-12: (RNAi) WBPaper00038381
- rps-13: (RNAi) WBPaper00038381
- rps-14: (RNAi) WBPaper00038381
- rps-15: (RNAi) WBPaper00038381
- rps-16: (RNAi) WBPaper00038381
- rps-17: (RNAi) WBPaper00038381
- rps-18: (RNAi) WBPaper00038381
- rps-19: (RNAi) WBPaper00038381
- rps-2: (RNAi) WBPaper00038381
- rps-20: (RNAi) WBPaper00038381
- rps-21: (RNAi) WBPaper00038381
- rps-23: (RNAi) WBPaper00038381
- rps-24: (RNAi) WBPaper00038381
- rps-26 (Small ribosomal subunit protein eS26): (RNAi) WBPaper00038381
- rps-27A: (RNAi) WBPaper00038381
- rps-28: (RNAi) WBPaper00038381
- rps-29: (RNAi) WBPaper00038381
- rps-3: (RNAi) WBPaper00038381
- rps-3A: (RNAi) WBPaper00038381
- rps-5: (RNAi) WBPaper00038381
- rps-6: (RNAi) WBPaper00038381
- rps-7: (RNAi) WBPaper00038381
- rps-8: (RNAi) WBPaper00038381
- rps-9 (Small ribosomal subunit protein uS4): (RNAi) WBPaper00038381
- rpsa-1: (RNAi) WBPaper00038381
- rpt-1 (26S proteasome regulatory subunit 7): (RNAi) WBPaper00038381
- rpt-3: (RNAi) WBPaper00038381
- rpt-4: (RNAi) WBPaper00038381
- rrsr-1 (Ribosome biogenesis regulatory protein homolog): (RNAi) WBPaper00038381
- sar-1: (RNAi) WBPaper00038381
- sca-1: (RNAi) WBPaper00038381
- sec-12: (RNAi) WBPaper00038381
- sec-16A.1: (RNAi) WBPaper00038381
- sec-23 (Protein transport protein SEC23): (RNAi) WBPaper00038381
- sec-24.1 (Protein transport protein Sec24C): (RNAi) WBPaper00038381
- sec-24.2: (RNAi) WBPaper00038381
- sec-5: (RNAi) WBPaper00038381
- sec-61.A: (RNAi) WBPaper00038381
- sftb-1: (RNAi) WBPaper00038381
- skp-1: (RNAi) WBPaper00038381
- slx-1: (RNAi) WBPaper00038381
- sly-1: (RNAi) WBPaper00038381
- smgl-1: (RNAi) WBPaper00038381
- sna-3: (RNAi) WBPaper00038381
- snap-1: (RNAi) WBPaper00038381
- snap-29: (RNAi) WBPaper00038381
- snr-1: (RNAi) WBPaper00038381
- snr-2: (RNAi) WBPaper00038381
- snr-4: (RNAi) WBPaper00038381
- snr-5 (putative small nuclear ribonucleoprotein F): (RNAi) WBPaper00038381
- snr-6: (RNAi) WBPaper00038381
- snr-7: (RNAi) WBPaper00038381
- spcs-2: (RNAi) WBPaper00038381
- spcs-3: (RNAi) WBPaper00038381
- spg-7: (RNAi) WBPaper00038381
- spin-2: (RNAi) WBPaper00038381
- sqt-1: (RNAi) WBPaper00038381
- sqv-4: (RNAi) WBPaper00038381
- srpa-68: (RNAi) WBPaper00038381
- srz-23: (RNAi) WBPaper00038381
- stt-3: (RNAi) WBPaper00038381; (RNAi) WBPaper00045573
- syf-1: (RNAi) WBPaper00038381
- syf-3: (RNAi) WBPaper00038381
- syx-18: (RNAi) WBPaper00038381
- syx-4: (RNAi) WBPaper00038381
- syx-5: (RNAi) WBPaper00038381
- T01C3.11 (Spore coat protein;uncharacterized protein): (RNAi) WBPaper00038381
- T02H6.11 (Cytochrome b-c1 complex subunit 7): (RNAi) WBPaper00038381
- T02H6.3: (RNAi) WBPaper00038381
- T04A8.7 (1,4-alpha-glucan branching enzyme): (RNAi) WBPaper00038381
- T05G5.17: (RNAi) WBPaper00038381
- T07A9.14: (RNAi) WBPaper00038381
- T11G6.5: (RNAi) WBPaper00038381
- T26G10.1: (RNAi) WBPaper00038381
- tads-1: (RNAi) WBPaper00038381
- tag-307: (RNAi) WBPaper00038381
- tba-1 (Tubulin alpha chain): (RNAi) WBPaper00038381
- tbg-1: (RNAi) WBPaper00038381
- teg-4: (RNAi) WBPaper00038381
- tfg-1 (Protein tfg-1): (RNAi) WBPaper00038381
- thoc-2: (RNAi) WBPaper00038381
- tkr-3 (G-protein coupled receptors family 1 profile domain-containing protein): (RNAi) WBPaper00038381
- tomm-40: (RNAi) WBPaper00038381
- tost-1: (RNAi) WBPaper00038381
- trcs-1: (RNAi) WBPaper00038381
- trd-1: (RNAi) WBPaper00038381
- trpp-3 (Trafficking protein particle complex subunit 3 homolog): (RNAi) WBPaper00038381
- ttr-14: (RNAi) WBPaper00038381
- txdc-9 (Thioredoxin domain-containing protein 9): (RNAi) WBPaper00038381
- uaf-2: (RNAi) WBPaper00038381
- uba-1: (RNAi) WBPaper00038381
- ubq-1: (RNAi) WBPaper00038381
- ubq-2: (RNAi) WBPaper00038381
- ucr-1 (Cytochrome b-c1 complex subunit 1, mitochondrial;Peptidase M16 C-terminal domain-containing protein): (RNAi) WBPaper00038381
- unc-32: (RNAi) WBPaper00038381
- uri-1: (RNAi) WBPaper00038381
- vha-1: (RNAi) WBPaper00038381
- vha-10: (RNAi) WBPaper00038381
- vha-11: (RNAi) WBPaper00038381
- vha-12: (RNAi) WBPaper00038381
- vha-13: (RNAi) WBPaper00038381
- vha-14: (RNAi) WBPaper00038381
- vha-16: (RNAi) WBPaper00038381
- vha-17: (RNAi) WBPaper00038381
- vha-19: (RNAi) WBPaper00038381
- vha-2: (RNAi) WBPaper00038381
- vha-4: (RNAi) WBPaper00038381
- vha-8: (RNAi) WBPaper00038381
- vha-9: (RNAi) WBPaper00038381
- vps-4: (RNAi) WBPaper00038381
- vtip-1: (RNAi) WBPaper00038381
- wee-1.3: (RNAi) WBPaper00038381
- Y24D9A.10: (RNAi) WBPaper00038381
- Y24D9A.9: (RNAi) WBPaper00038381
- Y32G9B.1: (RNAi) WBPaper00038381
- Y48G8AL.7 (Origin recognition complex subunit 6): (RNAi) WBPaper00038381
- Y51A2A.4: (RNAi) WBPaper00038381
- Y51H7C.41: (RNAi) WBPaper00038381
- Y54G2A.15: (RNAi) WBPaper00038381
- Y54H5A.2: (RNAi) WBPaper00038381
- Y57E12AL.6: (RNAi) WBPaper00038381
- ykt-6: (RNAi) WBPaper00038381; (RNAi) WBPaper00045573
- ZC376.8: (RNAi) WBPaper00038381
- ZC434.4: (RNAi) WBPaper00038381
- zmp-2: (RNAi) WBPaper00038381

Further genes annotated to more specific terms (1):
trcs-2

Phenotype: germ cell compartment expansion variant
Animals exhibit variations in the increase in size of compartments of the germline. In the C. elegans germline, syncytial compartments enlarge just prior to and coincident with the loop region, eventually abscising, to become fully enclosed germ cells (oocytes).
Identifier: WBPhenotype:0001980
Parent terms: is a germ cell compartment morphology variant
Child terms with annotated genes: germ cell compartment expansion absent (68)
